Pathway: Coenzyme A biosynthesis
Species: Mus musculus
Database: PANTHER Pathway, Enrichment Map gene sets
Identifier: P02736
Note: members projected from human orthologs

Genes (6):
- Pank3 (pantothenate kinase 3)
- Pank2 (pantothenate kinase 2)
- Dcakd (dephospho-CoA kinase domain containing)
- Ppcs (phosphopantothenoylcysteine synthetase)
- Pank1 (pantothenate kinase 1)
- Pank4 (pantothenate kinase 4)
